Organism: Canis lupus familiaris
Source: Gene Ontology annotations
Aspect: molecular function
Evidence codes: IEA electronic annotation; ISS sequence or structural similarity

Genes annotated directly (1):
- SIRT5 (sirtuin 5): enables, IEA; ISS

GO term: protein-succinyllysine desuccinylase activity
Catalysis of the reaction: N(6)-succinyl-L-lysyl-[protein] + NAD+ + H2O = 2''-O-succinyl-ADP-D-ribose + nicotinamide + L-lysyl-[protein].
Identifier: GO:0036055
Synonyms: peptidyl-succinyllysine desuccinylase activity
Parent terms: is a NAD-dependent protein lysine deacylase activity
